autosomal recessive spinocerebellar ataxia 15
Homo sapiens, Rat Genome Database disease ontology annotations

An autosomal recessive cerebellar ataxia that has material basis in homozygous mutation in the RUBCN gene on chromosome 3q29.

Identifier: DOID:0080057
Synonyms: Salih ataxia; SCAR15
Parent terms: is a autosomal recessive cerebellar ataxia
Evidence codes: IAGP association of genotype and phenotype

Genes annotated directly (1):
- RUBCN (rubicon autophagy regulator): IAGP from ClinVar; IAGP from OMIM; IAGP from ClinVar PMID:25741868; 1 more
